Organism: Homo sapiens
Source: Harmonizome dataset Pathway Commons Protein-Protein Interactions
Set type: interacting protein
Association: protein-protein associations from low-throughput or high-throughput protein-protein interaction data
Measurement: association by data aggregation

Genes (1):
- UBC (ubiquitin C)

Gene list: CHRNA9
cholinergic receptor, nicotinic, alpha 9 (neuronal). This gene is a member of the ligand-gated ionic channel family and nicotinic acetylcholine receptor gene superfamily. It encodes a plasma membrane protein that forms homo- or hetero-oligomeric divalent cation channels. This protein is involved in cochlea hair cell development and is also expressed in the outer hair cells (OHCs) of the adult cochlea. [provided by RefSeq, Feb 2012] (NCBI Entrez Gene Database, 55584)
Link: http://www.ncbi.nlm.nih.gov/gene/55584
